double-stranded methylated DNA binding (GO:0010385)
Homo sapiens, miEAA, GO Annotations indirect mature

microRNAs (214):
hsa-miR-100-5p, hsa-miR-106a-5p, hsa-miR-106b-5p, hsa-miR-10a-5p, hsa-miR-10b-5p, hsa-miR-122-5p, hsa-miR-1233-3p, hsa-miR-1234-3p, hsa-miR-1236-3p, hsa-miR-124-3p, hsa-miR-1250-3p, hsa-miR-1252-5p, hsa-miR-1253, hsa-miR-1266-3p, hsa-miR-1285-3p, hsa-miR-1286, hsa-miR-129-5p, hsa-miR-1292-3p, hsa-miR-1293, hsa-miR-130a-3p, hsa-miR-138-1-3p, hsa-miR-145-5p, hsa-miR-148b-3p, hsa-miR-150-5p, hsa-miR-155-3p,
hsa-miR-155-5p, hsa-miR-15a-5p, hsa-miR-16-5p, hsa-miR-17-5p, hsa-miR-181a-2-3p, hsa-miR-181a-5p, hsa-miR-181c-5p, hsa-miR-1827, hsa-miR-183-5p, hsa-miR-18a-3p, hsa-miR-18a-5p, hsa-miR-18b-5p, hsa-miR-191-5p, hsa-miR-1913, hsa-miR-192-5p, hsa-miR-193a-5p, hsa-miR-195-5p, hsa-miR-196a-3p, hsa-miR-199a-3p, hsa-miR-199a-5p, hsa-miR-19a-3p, hsa-miR-19b-3p, hsa-miR-20a-5p, hsa-miR-20b-5p, hsa-miR-2115-5p,
hsa-miR-212-3p, hsa-miR-215-5p, hsa-miR-2276-5p, hsa-miR-2278, hsa-miR-25-3p, hsa-miR-302b-5p, hsa-miR-302d-5p, hsa-miR-30a-3p, hsa-miR-3121-5p, hsa-miR-3140-3p, hsa-miR-3156-3p, hsa-miR-3162-3p, hsa-miR-3173-3p, hsa-miR-3187-5p, hsa-miR-324-3p, hsa-miR-331-3p, hsa-miR-339-5p, hsa-miR-340-3p, hsa-miR-340-5p, hsa-miR-3613-3p, hsa-miR-3620-3p, hsa-miR-363-5p, hsa-miR-3672, hsa-miR-3685, hsa-miR-371a-5p,
hsa-miR-371b-5p, hsa-miR-372-5p, hsa-miR-373-5p, hsa-miR-377-3p, hsa-miR-3929, hsa-miR-425-3p, hsa-miR-4252, hsa-miR-4261, hsa-miR-4279, hsa-miR-4292, hsa-miR-4301, hsa-miR-4312, hsa-miR-4313, hsa-miR-432-5p, hsa-miR-4421, hsa-miR-4428, hsa-miR-4433a-3p, hsa-miR-4433b-3p, hsa-miR-4434, hsa-miR-4445-3p, hsa-miR-4468, hsa-miR-4478, hsa-miR-4481, hsa-miR-4483, hsa-miR-4516,
hsa-miR-4524a-3p, hsa-miR-4637, hsa-miR-4649-3p, hsa-miR-4659a-3p, hsa-miR-4659b-3p, hsa-miR-4707-3p, hsa-miR-4722-5p, hsa-miR-4731-5p, hsa-miR-4735-3p, hsa-miR-4745-5p, hsa-miR-4755-3p, hsa-miR-4761-5p, hsa-miR-4793-3p, hsa-miR-4794, hsa-miR-4797-5p, hsa-miR-484, hsa-miR-485-5p, hsa-miR-487a-3p, hsa-miR-498-5p, hsa-miR-5003-5p, hsa-miR-5006-5p, hsa-miR-5007-5p, hsa-miR-500b-3p, hsa-miR-504-5p, hsa-miR-505-3p,
hsa-miR-508-5p, hsa-miR-5089-5p, hsa-miR-5189-5p, hsa-miR-518a-5p, hsa-miR-5195-3p, hsa-miR-5197-3p, hsa-miR-519a-3p, hsa-miR-519b-3p, hsa-miR-519c-3p, hsa-miR-519d-3p, hsa-miR-526b-3p, hsa-miR-527, hsa-miR-532-3p, hsa-miR-548al, hsa-miR-548ao-3p, hsa-miR-548av-3p, hsa-miR-548g-3p, hsa-miR-5589-5p, hsa-miR-5591-3p, hsa-miR-5699-3p, hsa-miR-5703, hsa-miR-6076, hsa-miR-612, hsa-miR-6126, hsa-miR-615-3p,
hsa-miR-616-5p, hsa-miR-6165, hsa-miR-619-5p, hsa-miR-642a-5p, hsa-miR-6501-3p, hsa-miR-6504-3p, hsa-miR-6506-5p, hsa-miR-6511b-5p, hsa-miR-6512-3p, hsa-miR-653-5p, hsa-miR-656-5p, hsa-miR-659-3p, hsa-miR-660-5p, hsa-miR-661, hsa-miR-664a-5p, hsa-miR-665, hsa-miR-6720-5p, hsa-miR-6745, hsa-miR-6749-3p, hsa-miR-6756-5p, hsa-miR-6766-5p, hsa-miR-6770-5p, hsa-miR-6777-3p, hsa-miR-6778-3p, hsa-miR-6791-5p,
hsa-miR-6797-3p, hsa-miR-6802-3p, hsa-miR-6808-5p, hsa-miR-6811-5p, hsa-miR-6814-5p, hsa-miR-6815-3p, hsa-miR-6827-3p, hsa-miR-6832-3p, hsa-miR-6849-3p, hsa-miR-6860, hsa-miR-6864-3p, hsa-miR-6864-5p, hsa-miR-6865-3p, hsa-miR-6875-3p, hsa-miR-6884-5p, hsa-miR-6891-5p, hsa-miR-6892-3p, hsa-miR-6893-5p, hsa-miR-7107-5p, hsa-miR-7151-3p, hsa-miR-7152-5p, hsa-miR-7159-3p, hsa-miR-7160-5p, hsa-miR-766-3p, hsa-miR-7703,
hsa-miR-802, hsa-miR-8055, hsa-miR-8083, hsa-miR-8485, hsa-miR-873-5p, hsa-miR-875-3p, hsa-miR-877-3p, hsa-miR-891b, hsa-miR-892b, hsa-miR-92a-3p, hsa-miR-93-5p, hsa-miR-939-3p, hsa-miR-940, hsa-miR-942-5p
